GNF-Pf-78
Homo sapiens, DSigDB

Evidence: PubChem bioassay activity

Targets (30):
- TNF (tumor necrosis factor)
- S1PR1 (sphingosine-1-phosphate receptor 1): IC50 3.655 uM
- SENP6 (SUMO specific peptidase 6)
- STAT1 (signal transducer and activator of transcription 1)
- ATXN2 (ataxin 2): Potency 2.8184 uM
- NR2E3 (nuclear receptor subfamily 2 group E member 3)
- APP (amyloid beta precursor protein)
- MDM2 (MDM2 proto-oncogene)
- IDH1 (isocitrate dehydrogenase (NADP(+)) 1): Potency 4.1095 uM
- TDP1 (tyrosyl-DNA phosphodiesterase 1): Potency 0.92 uM; Potency 1.0323 uM
- NOD2 (nucleotide binding oligomerization domain containing 2)
- ATAD5 (ATPase family AAA domain containing 5): Potency 1.6353 uM
- HTT (huntingtin): Potency 3.5481 uM
- APAF1 (apoptotic peptidase activating factor 1)
- HSP90AA1 (heat shock protein 90 alpha family class A member 1)
- NOD1 (nucleotide binding oligomerization domain containing 1)
- JAK2 (Janus kinase 2)
- GLP1R (glucagon like peptide 1 receptor): Potency 3.1623 uM
- IL1B (interleukin 1 beta)
- S1PR4 (sphingosine-1-phosphate receptor 4): IC50 0.581 uM
- SENP7 (SUMO specific peptidase 7)
- UCHL5 (ubiquitin C-terminal hydrolase L5)
- TNFSF10 (TNF superfamily member 10)
- DRD3 (dopamine receptor D3)
- SMAD3 (SMAD family member 3): Potency 0.2818 uM
- HCRTR1 (hypocretin receptor 1)
- STAT3 (signal transducer and activator of transcription 3)
- GSTO1 (glutathione S-transferase omega 1)
- MDM4 (MDM4 regulator of p53)
- NFE2L2 (NFE2 like bZIP transcription factor 2): Potency 5.1735 uM
